# autosomal recessive spinocerebellar ataxia 28

Organism: Danio rerio
Source: Alliance of Genome Resources disease annotations
Evidence codes: IEA electronic annotation

An autosomal recessive cerebellar ataxia characterized by onset in early childhood of mildly delayed motor development, gait ataxia, incoordination of fine motor movements, and dysarthria that has material basis in homozygous mutation in the THG1L gene on chromosome 5q33.

Associated genes (1):
- thg1l (tRNA-histidine guanylyltransferase 1-like): implicated via orthology, IEA based on THG1L (Hsa)

Identifier: DOID:0070409
Synonyms: SCAR28; THG1L-RELATED DISORDER
Parent terms: is a autosomal recessive cerebellar ataxia
